MP:0004906 enlarged uterus
Mus musculus, Enrichr library MGI Mammalian Phenotype 2017

Set type: genes associated with a phenotype

Genes (13):
Cyp11b1, Tiparp, Chst10, Apom, Esr1, Epha1, Dhx58, Cdh5, Fshr, Igf2r, Efna5, Nphp1, Lgr4
